Organism: Drosophila melanogaster
Source: FlyEnrichr library GO Biological Process 2018
Set type: genes annotated to a Gene Ontology biological process

Genes (36):
kto, Pp1-87B, ebd1, Pp1alpha-96A, Diap1, Ssdp, Hipk, Tnks, Swim, mts, skd, Nek2, apolpp, gish, Klp64D, tws, dco, botv, ewg, Usp47, flw, CtBP, dlp, hyx, Cow,
trbd, spen, hyd, pont, Wnk, ttv, Gint3, nito, dally, nej, Usp8

Gene set: positive regulation of canonical Wnt signaling pathway (GO:0090263)
